# TG(24:1(15Z)/18:1(11Z)/22:5(7Z,10Z,13Z,16Z,19Z))

Organism: Homo sapiens
Source: Harmonizome dataset HMDB Metabolites of Enzymes
Set type: metabolite
Association: protein-metabolite associations by manual literature curation
Measurement: association by literature curation

Genes (34):
- APOA1 (apolipoprotein A1)
- APOA4 (apolipoprotein A4)
- APOA5 (apolipoprotein A5)
- APOB (apolipoprotein B)
- APOC3 (apolipoprotein C3)
- APOE (apolipoprotein E)
- CD36 (CD36 molecule (CD36 blood group))
- CEL (carboxyl ester lipase)
- CES1 (carboxylesterase 1)
- CETP (cholesteryl ester transfer protein)
- CPT1A (carnitine palmitoyltransferase 1A)
- CPT1B (carnitine palmitoyltransferase 1B)
- CPT2 (carnitine palmitoyltransferase 2)
- DGAT1 (diacylglycerol O-acyltransferase 1)
- DGAT2 (diacylglycerol O-acyltransferase 2)
- LIPA (lipase A, lysosomal acid type)
- LIPC (lipase C, hepatic type)
- LIPE (lipase E, hormone sensitive type)
- LIPF (lipase F, gastric type)
- LIPG (lipase G, endothelial type)
- LPL (lipoprotein lipase)
- MGLL (monoglyceride lipase)
- MOGAT1 (monoacylglycerol O-acyltransferase 1)
- MOGAT2 (monoacylglycerol O-acyltransferase 2)
- MOGAT3 (monoacylglycerol O-acyltransferase 3)
- MTTP (microsomal triglyceride transfer protein)
- P4HB (prolyl 4-hydroxylase subunit beta)
- PLB1 (phospholipase B1)
- PNLIP (pancreatic lipase)
- PNLIPRP1 (pancreatic lipase related protein 1)
- PNLIPRP2 (pancreatic lipase related protein 2 (gene/pseudogene))
- PNPLA3 (patatin like domain 3, 1-acylglycerol-3-phosphate O-acyltransferase)
- PNPLA4 (patatin like domain 4, phospholipase and triacylglycerol lipase)
- SLC27A1 (solute carrier family 27 member 1)

Link: http://www.hmdb.ca/metabolites/HMDB52074
